Gene set: adcy6
Species: Homo sapiens
Database: Harmonizome dataset GeneRIF Biological Term Annotations
Description: adenylate cyclase 6. This gene encodes a member of the adenylyl cyclase family of proteins, which are required for the synthesis of cyclic AMP. All members of this family have an intracellular N-terminus, a tandem repeat of six transmembrane domains separated by a cytoplasmic loop, and a C-terminal cytoplasmic domain. The two cytoplasmic regions bind ATP and form the catalytic core of the protein. Adenylyl cyclases are important effectors of transmembrane signaling pathways and are regulated by the activity of G protein coupled receptor signaling. This protein belongs to a small subclass of adenylyl cyclase proteins that are functionally related and are inhibited by protein kinase A, calcium ions and nitric oxide. A mutation in this gene is associated with arthrogryposis multiplex congenita. [provided by RefSeq, May 2015] (NCBI Entrez Gene Database, 112)
Set type: biological term
Association: gene-biological term associations from literature-supported statements describing functions of genes
Measurement: association by literature curation

Genes (3):
- ADCY3 (adenylate cyclase 3)
- CNTNAP1 (contactin associated protein 1)
- ADCY6 (adenylate cyclase 6)
